# regulation of alternative mRNA splicing via spliceosome

Organism: Homo sapiens
Source: miEAA, miRPathDB GO Biological process mature

microRNAs (21):
hsa-miR-1-3p, hsa-miR-125a-5p, hsa-miR-1296-5p, hsa-miR-186-5p, hsa-miR-218-5p, hsa-miR-324-5p, hsa-miR-378a-3p, hsa-miR-378b, hsa-miR-378c, hsa-miR-378d, hsa-miR-378e, hsa-miR-378f, hsa-miR-378h, hsa-miR-378i, hsa-miR-422a, hsa-miR-4638-3p, hsa-miR-548n, hsa-miR-604, hsa-miR-615-3p, hsa-miR-647, hsa-miR-6835-3p
